Organism: Caenorhabditis elegans
Source: Gene Ontology annotations
Aspect: molecular function
Evidence codes: IEA electronic annotation

Genes annotated directly (1):
- W03G11.3 (Putative alpha-L-fucosidase): enables, IEA

GO term: fucosidase activity
Catalysis of the hydrolysis of fucosyl compounds, substances containing a group derived from a cyclic form of fucose or a fucose derivative.
Identifier: GO:0015928
Parent terms: is a hydrolase activity, hydrolyzing O-glycosyl compounds
Child terms with annotated genes: alpha-L-fucosidase activity (1)
